Organism: Homo sapiens
Source: Harmonizome dataset GO Biological Process Annotations 2015
Set type: biological process

Genes (884):
USP9X CTHRC1 HBEGF CD47 RNASE2 GSK3B TNFAIP1 CD81 DEFB1 EFNA1 MYH9 NRG1 CNTN2 H2BC1 GYPA PTPN11 ADAMTS12 ROBO3 PROP1 TNP1 PLAT RELN NUP153 ZFAND5 SOX17
DDIT4 CORO1A RBFOX2 NCKAP1 NR2F2 FRK CCR2 RGR CATSPERD PLET1 NDN NOTCH1 SRGAP1 COL1A2 FER GAPDHS CD55 SEMA3F CCL17 MAPT TEKT2 RPS6KB1 FYN CATSPER3 BTG1
CCL24 ITGB1BP1 H1-6 RHBDF1 MATN2 FEZF1 ATP1B1 DEPDC1B SLC9C1 BARHL2 CCR6 SNAI2 ROBO1 GP6 SLC7A6 PLXNA2 BDKRB1 SELL DRC1 SPNS2 SPATA13 PVR PRSS3 POU3F3 ISL1
S100A2 ITGB3 LHX6 WNT5A ITGA4 GRB7 CSPG4 SRC FAT1 MDGA1 CCL21 NRDC CMTM8 PLPP1 NODAL MERTK PLXNB1 BIN3 EFNB1 SCYL3 CDC42BPB DNAAF11 NLRP10 PCNT GRIN2A
DNAH2 MYO5A ENPP2 SCN1B RHOC GRB2 SLC7A5 PLA2G1B FAP MEF2C OVOL2 NTRK3 DNAAF6 PEX13 DCC VANGL2 FGF19 KIRREL3 EPHA7 TGFB1 DIXDC1 PLTP TNFRSF11A CD2 TTLL5
TEKT3 IL12B PGK2 GPR37 FBXO45 EPHB3 ARSB MATK ANLN RIC8A PITX2 PEX7 CD44 LHX1 DISC1 FOXB1 ASCL1 MESP2 GRIN2C IL10 PLXNB3 FMNL3 INPP5D YWHAE DRD1
WDPCP CARMIL2 SYNE2 SLC52A1 AIMP1 RPS19 FGF2 SEMA4C USP9Y PLAU ATP1A4 GFRA3 CARMIL1 NCKAP1L ROPN1L FOXC1 NRTN SYK LBP ARF4 CXCL2 PTK6 PIP5K1A SIX3 PDPK1
GREM1 PDGFRA DNAAF4 KIAA0319 PRKG1 CATSPER1 NET1 SMCP FERMT1 EPHB4 HGF UVRAG TIAM1 CD151 ZNF580 ITGA6 CCR1 FZD3 MSN C5AR1 RASGEF1A EDNRB ECSCR ATP1B3 SCARB1
PIK3C2G HYAL2 SH3KBP1 SORL1 GLG1 DDX4 NFATC2 CALCA SDC1 HMGB2 ATP1B2 PIK3CD FLRT2 CD244 CDK5R2 SPECC1L LYN ABI2 PPIL2 EDN2 ZEB2 CMTM6 ATP1A2 EPHA2 SLC3A2
NTRK2 AMOT ASPM PTEN SLC22A16 PLGRKT KATNA1 SIRPG XCR1 CDH13 PAK5 FGF7 EPHA3 MMP9 ROCK1 PIK3R1 ADGRG1 DNAH6 CCL27 PLPP3 MDK SORD CD4 MAP2K1 CD84
SIRPA JAM2 GPR15 AAMP S1PR1 TRPM4 DDR1 CCN2 GAB2 CCL1 MAG EFNA5 FN1 CCL5 PDE4D CCL13 CMTM1 CEACAM8 CUL3 NDE1 ULK1 TNS1 KRT2 AJUBA GIPC1
BMP4 HTR6 PDILT CXCL13 SPNS1 CCL7 TMEM18 CXCR2 SFTPD FEZF2 ARTN LIMD1 ANGPT4 FUT8 RAPGEF2 VPS18 SPP1 TNK1 VEGFA PARP9 DPCD TNP2 FFAR2 PEX2 TWIST1
CMTM4 SNAI1 TBX1 AKAP4 SEMA5A JPH3 SDC3 SDC4 ADGRE2 SHH SHROOM2 CAP1 CX3CL1 CKLF PTGDR2 ESAM DNAAF2 POMK VAV2 TEK CXCL1 ROPN1B DRD2 LGALS3 CCR9
PRPF40A HMGB1 SLC7A8 PROK2 BIN2 DOK2 PAK4 NEUROD4 WWP2 ITGA7 APC TBX21 CCR8 FCER1G ITGB1 PDE4B CXADR CCR4 FGF8 PTPRF PPARD MIXL1 SRF ALKBH1 SORBS2
SAA4 CX3CR1 CDK1 CXCR6 RFX3 ITGA5 SLC7A11 SDC2 APOB F2RL1 VPS16 ANO6 JUP IL6R PDGFB ANGPT2 NALCN C5 IL16 SEMA3C CLN6 CCL26 SIX4 CD58 GAS6
PAX6 CHGA CD24 SLC16A8 GPX1 CDK5R1 GRB14 PTK2 PDCD10 FGFR4 PTP4A3 EMX2 PARD3 BRK1 EFHC1 IFNG PLXNA4 CSK DYNLT1 CDC42BPA PREX1 CMTM2 ACVRL1 AGTR1 APOA1
ITGA9 CCL23 ELANE FMNL1 FGF13 NPHP4 CXCL3 CMTM3 HEXB NOX1 SOX1 FZD4 EDN1 FGFR1 NR4A2 PHACTR1 DRGX SERPIND1 SGPL1 NECTIN1 LECT2 LEMD3 LEF1 ACKR2 ITGA1
DOCK4 LRP6 ANGPT1 AVL9 TSPAN1 IL6 LOXL2 PRKCZ SIVA1 TBX20 PTPRO NPC1 TNK2 ENPEP DAB2IP DCX INPP5B IL1B JAK1 NR4A1 SIX2 NKX2-3 PLXNA3 CELSR1 ITGA3
CCN1 SLIT1 POMGNT2 PTPRJ RCAN2 ARHGAP24 GSK3A LDHC NDEL1 PIK3CG PEAK1 ANG PRSS37 ITGAX ACE2 ATOH1 CATSPER2 UMOD ARHGEF5 ITCH LYST VAV1 GJA1 PIP5K1C ARHGEF16
CLEC5A POFUT3 BSG PRKCA ARL13B ENG IL12A CCL3 PODXL THBS4 PECAM1 CXCL17 OR1D2 NR2F1 DOCK1 RAB1A TYK2 STRIP2 CDKL5 SELE GATA3 PTK2B C5AR2 OGDH EPB41L5
FSCN1 CCR10 PLG MSX2 XCL2 HIF1A SAA1 COL5A1 FES F2 S100P PPBP FUT7 KDR ID1 DOCK2 NCK2 MMP1 VAX1 NEDD4 LCK PDGFA CDH2 SERPINB3 PTK7
SLC7A9 THBD PSG2 ACKR4 EGR3 TOP2B XPR1 CCL8 GRK2 PAXIP1 ANPEP ARRB2 EMP2 RET MYO9B PROS1 APBB1 ABL1 COL1A1 PRKCI EPX GDNF NAV1 CELSR2 HTR2B
TNN CCL11 SLC20A2 EPHA4 SEMA3A ARID5B BCAR1 SPNS3 EPHA8 CELF3 ATN1 CD48 ADAM8 MARK1 CCR3 ARPC5 WWC1 PF4V1 EDN3 ERBB4 LMX1B DOCK8 DNAJA1 APCDD1 CD63
TGFBR1 KRT16 HAND2 PKN1 CCL16 TGFB2 THBS1 BAMBI SLC7A7 YES1 STAT1 HRH1 SLIRP KIT SLC16A3 RAC1 PROX1 ICAM1 DMRT1 SLC1A5 ADAM17 SAA2 KPNA3 CD248 PF4
CCL2 NOS3 LAMA5 INTS13 CENPV FAT2 CD34 TSPO DNAH8 FOXJ1 CDC42 SOX8 SOX18 TLX3 KRAS GLI3 CCL28 FLRT3 JAK3 ACVR1 LRP5 ZRANB1 DRC4 ARX TMF1
SHC1 PHOX2B IL4 HAVCR1 F11R PKN2 TNS3 TREM1 PARVA SMO EPS8 SPEM1 DNAH1 NTN1 CXCL10 ESR2 DCDC2 FOSL1 BAX ATP2B2 TMEM201 NLRP12 GOLPH3 CCDC39 CCKAR
NEURL1 SCG2 HCK VAV3 DNAH7 FGR RALA MIF PSEN1 GBX2 ITGAV MMP12 FPR1 NRAS TAOK2 CRIPTO RAB13 CDK5 ANKS1A BARHL1 RARRES2 DPP4 VEGFC AZU1 NEFL
XCL1 PLAUR HRAS GPC6 CTNNB1 EPHB1 RALBP1 PLCG1 PAX3 CORO1B EFNB2 LAMC1 CTTN WASF2 TBX5 PTAFR CELSR3 HOXB9 CACNA1I FPR3 NEUROG2 PLXND1 FLT1 PAFAH1B1 MST1
SLIT3 CATSPER4 MESP1 PIK3CB SPOCK1 OLIG3 TNFRSF14 FPR2 CXCL14 ETS1 MET NRP1 S100A9 LRRK2 CEACAM1 JAGN1 SSTR4 SLIT2 AXL CCR7 MYO1G MAPK1 CCR5 CCL25 PIK3R2
CHL1 ELP3 SLC9A1 SLC26A8 TGFBR3 L1CAM HRG CTNNA2 CCL20 WWP1 SLC7A10 MAPK14 DAB1 ITGB4 CEACAM6 SLC52A2 NKX2-1 PTPRK JAK2 ASTN1 CCL15 ILK TOR1A DST DNAH3
PTPN6 CXCR5 VCAM1 ASAP3 PLP2 B4GALT1 PRKX PIK3CA PPP3CB VEGFD DBH USP33 TYMP MEGF8 DGKZ ING2 ITGAL INSL6 JMY CYSLTR1 KCTD13 PDGFRB SLC16A1 CCRL2 APBB2
FOXE1 ITGA2 CXCL6 CXCL16 CER1 CCL22 PHACTR4 CXCL12 CCL19 JAML CMTM5 ARC NTF3 TYRO3 RHOA CLRN1 TUBB2B PLA2G6 PPP1R9B ELMO2 TNFSF11 CSF3R ITGB2 RTN4 LURAP1
KITLG CREB3 NANOS1 EPS15 ANOS1 SELP SKI SIX1 HES1 SRPX2 GPLD1 PPIA PROC SBDS S100A8 FGF10 NUP85 CXCL11 ITGA11 CXCL9 VAMP8 MYH10 NDNF LTB4R2 ZAP70
ABL2 CMTM7 OLR1 JAM3 CXCR1 SRMS TSC2 SCRIB CYP1B1 CXCL5 DCLK1 ADGRA2 SOX10 LCP1 GPM6A PLD1 POU4F1 CFL1 HOXA5 CXCL8 PLEKHG5 CEND1 EGFR GBF1 CCDC88A
S100A12 ITGB6 CMKLR1 ITGB7 CCK ZNF639 CLEC4M DNER SETD2 MYO18A SATB2 ITGAM MMP14 CCL14 CXCR4 C3AR1 MNX1 SELPLG SOS1 CXCR3 MARK2 CAV1 TNR RHOG POU3F2
DAG1 PROCR LSP1 CD177 CCL18 NRCAM ACKR3 PKN3 TBXT

Set: locomotion
Self-propelled movement of a cell or organism from one location to another. (Gene Ontology, GO_0040011)
Link: http://amigo.geneontology.org/amigo/term/GO:0040011
